Set: MP_HYPERTENSION
Species: Mus musculus
Database: MSigDB 2026.2.Mm, Mammalian Phenotype Ontology
Description: sustained high blood pressure at a level that is likely to result in cardiovascular disease and/or other pathological states
Exact source: MP:0000231

Members (56):
Stox1, Nedd4l, Pparg, Cul3, Kras, P2rx1, Guca2b, Atp6ap2, Tal1, Vav2, Gata5, Corin, Crhr2, Acvrl1, Npr1, Nppa, Cyp4a10, Vgf, Umod, Kcnj8, Asb4, Abcc9, Hsd11b2, Irs1, Prkg1,
Kcnk6, Agxt2, Drd5, Ace2, Cth, Tlr5, Fstl3, Cacna1b, Wnk4, Vav3, Eln, Klhl3, Map3k15, Pnmt, Nos3, Cyp2c23, Vdr, Fkbp1b, Mir503hg, Add2, Pdc, Comt, Chga, Scnn1b, Slc2a4,
Mpv17, Slc6a18, Rcn2, Slc12a6, Hras, Sgk1
